# nephronophthisis 15

Organism: Danio rerio
Source: Alliance of Genome Resources disease annotations
Evidence codes: IEA electronic annotation

A nephronophthisis that has material basis in homozygous or compound heterozygous mutation in the CEP164 gene on chromosome 11q.

Associated genes (1):
- cep164 (centrosomal protein 164): implicated via orthology, IEA based on CEP164 (Hsa)

Identifier: DOID:0111123
Synonyms: CEP164-RELATED CONDITION; NPHP15
Parent terms: is a nephronophthisis
